Organism: Homo sapiens
Source: Harmonizome dataset NURSA Protein Complexes
Set type: protein complex
Association: protein-protein complex associations by identification of protein in complex recovered using IP-MS
Measurement: protein complex by immuno-precipitation followed by mass spectrometry

Genes (226):
LARP7 HDAC2 FBLN1 POP4 TPM4 NMNAT1 HNRNPU RARS1 LOC100288893 PKD1L3 TPM2 TPM3 FAM120A HSPB1 CAD DMD PPFIA2 GTF3C2 ATP2A2 HSPA5 MAGEF1 EIF4A3 MTHFS ATP2A3 ACTA1
PRKAA2 ATP2A1 ESYT1 MRTFA DSG1 RUVBL1 POP1 MVP USP25 DDX3Y MYO1E DHX9 CA5B TSLIG3A NUP214 CCAR2 RUVBL2 NANS CCDC122 PTBP3 PBRM1 RUFY3 HSPA1B KCTD20 EEF1A1
PARP4 ARAF DNAJB14 IFI16 RPP30 B3GLCT PPFIA4 NOPCHAP1 SPATS2 KLC2 IARS1 REPS1 HEXIM1 PACRG VIM AIMP2 TOP2B MYH3 EPRS1 KCNJ11 KIF5A RAB37 ABRAXAS1 TOP2A TPM1
KPTN RPP38 RAE1 ZNF638 RBBP4 LIMA1 NFIB ATF7IP SHROOM3 SEC16A ACSM2B FLNB MINAR1 AGRN N4BP2L2 CLTA SH3BP4 RMP64 ACTC1 GCN1 PRKAG1 HSPA9 EXOSC9 DDB1 RPL15
RPL11 MAP3K5 NFKBIE RALBP1 AHNAK PRKAG2 TRIM21 PPFIA3 PRKAB2 HSPA8 CDK9 EXOSC6 DNAJC15 DSP DDX5 PRKDC RPP25 PRRC2A DUSP19 PUF60 VAC14 TANC2 SETX ADAM22 PCBP1
TTN KIF5C CDK5RAP2 PCNT GZMK KCMF1 SEC13 C4orf54 HSP90B1 KIF5B MBTD1 RPL8 YBX1 CEP44 SRGAP2 VCL TUBA1C RPS27A RPP40 IRS2 FHL3 LRRC75A STOM C4A PIKFYVE
TAPBP MTOR JUP SETDB1 DDX1 FLNA SKI PRKAA1 NUP210L DNAJA1 IBTK UBAP2L NFKBIA EXOSC3 KDM2B RPS3 C4B LMNA TUBB4B FLCN FBF1 SYCP1 MYH9 PRPF19 APOA1
HSD17B4 EXOSC10 RYBP EEF1A2 CKLF EIF4A1 TUBB RPL7 RPL13 NFKBIB PCMTD2 TRAFD1 RRBP1 GAPDH DCD RPL10A PRKAB1 CDKN2AIP AARS2 CLIP1 LOC284009 FOXP3 SHANK3 MYO1D LARS1
GYS1 CALML5 NUCLEOLIN RCN1 FASN KARS1 EML2 CLCF1 SURF4 PPFIA1 FIG4 HSPA1A HSPA6 TUBA3E ACTB EXOSC4 EIF4A2 HNRNPM RPLP0 RPS4X TUBA1B SQSTM1 CLTC NPM1 RPS4Y1
RELA

Gene set: BL809 (PRKAA1)
